GO term: carbon-oxygen lyase activity, acting on phosphates
Species: Arabidopsis thaliana
Database: Gene Ontology annotations
Description: Catalysis of the cleavage of a carbon-oxygen bond by elimination of a phosphate.
Identifier: GO:0016838
Parent terms: is a carbon-oxygen lyase activity
Child terms with annotated genes: 3-dehydroquinate synthase activity (2); chorismate synthase activity (1); threonine synthase activity (2); terpene synthase activity (32); S-linalool synthase activity (1); (E)-beta-ocimene synthase activity (4); (Z)-gamma-bisabolene synthase activity (2); (E,E)-geranyllinalool synthase activity (1); 1,8-cineole synthase activity (1); tricyclene synthase activity (1); alpha-copaene synthase activity (1); (+)-alpha-barbatene synthase activity (2); (+)-thujopsene synthase activity (2); beta-acoradiene synthase activity (1); (+)-beta-chamigrene synthase activity (1); alpha-zingiberene synthase activity (1); alpha-cuprenene synthase activity (1); beta-sesquiphellandrene synthase activity (1)
Aspect: molecular function
Evidence codes: IEA electronic annotation

Genes annotated directly: enables, IEA (9):
- AT3G14520 (Terpenoid cyclases/Protein prenyltransferases superfamily protein)
- AT3G32030 (Terpenoid cyclases/Protein prenyltransferases superfamily protein)
- TPS21 (terpene synthase 21)
- AT3G14540 (Terpenoid cyclases/Protein prenyltransferases superfamily protein)
- AT1G31950 (Terpenoid cyclases/Protein prenyltransferases superfamily protein)
- AT1G33750 (Terpenoid cyclases/Protein prenyltransferases superfamily protein)
- TPS04 (terpene synthase 04)
- AT3G29410 (Terpenoid cyclases/Protein prenyltransferases superfamily protein)
- AT3G14490 (Terpenoid cyclases/Protein prenyltransferases superfamily protein)

Further genes annotated to more specific terms (29):
- AT1G48800 (Terpenoid cyclases/Protein prenyltransferases superfamily protein)
- AT1G48820 (Terpenoid cyclases/Protein prenyltransferases superfamily protein)
- AT1G66020 (Terpenoid cyclases/Protein prenyltransferases superfamily protein)
- AT1G70080 (Terpenoid cyclases/Protein prenyltransferases superfamily protein)
- AT1G72810 (Pyridoxal-5'-phosphate-dependent enzyme family protein)
- AT2G23230 (Terpenoid cyclases/Protein prenyltransferases superfamily protein)
- AT2G37140 (Terpenoid synthases superfamily protein)
- AT3G25810 (Terpenoid cyclases/Protein prenyltransferases superfamily protein)
- AT3G28760 (3-dehydroquinate synthase)
- AT3G29110 (Terpenoid cyclases/Protein prenyltransferases superfamily protein)
- AT3G29190 (Terpenoid cyclases/Protein prenyltransferases superfamily protein)
- AT4G20200 (Terpenoid cyclases/Protein prenyltransferases superfamily protein)
- AT4G20210 (Terpenoid cyclases/Protein prenyltransferases superfamily protein)
- AT4G20230 (terpenoid synthase superfamily protein)
- AT5G44630 (Terpenoid cyclases/Protein prenyltransferases superfamily protein)
- AT5G48110 (Terpenoid cyclases/Protein prenyltransferases superfamily protein)
- AT5G66120 (3-dehydroquinate synthase)
- CYP706A3 (cytochrome P450, family 706, subfamily A, polypeptide 3)
- EMB1144 (chorismate synthase, putative / 5-enolpyruvylshikimate-3-phosphate phospholyase)
- GA1 (Terpenoid cyclases/Protein prenyltransferases superfamily protein)
- GA2 (Terpenoid cyclases/Protein prenyltransferases superfamily protein)
- MTO2 (Pyridoxal-5'-phosphate-dependent enzyme family protein)
- TPS-CIN (terpene synthase-like sequence-1,8-cineole)
- TPS03 (terpene synthase 03)
- TPS10
- TPS12 (terpenoid synthase 12)
- TPS13 (terpenoid synthase 13)
- TPS14 (terpene synthase 14)
- TS1 (terpene synthase 1)
